Organism: Homo sapiens
Source: ChEA3 tissue library, muscle
Content: genes co-expressed with the factor in samples of this tissue

Co-expressed genes (300):
ANKRD36BP1, MORF4L1P7, DEFB122, KCNK2, RP4-733B9.1, MTDH, ARHGAP21, FAM204CP, PDE1C, CGREF1, EEA1, DDR2, RP3-393P12.1, OSBPL8, RGS7BP, RASSF8, SOCS5, RAD50, MTND2P26, SNX2P2, BICC1, RP11-195C7.3, GOLM2, KLF17P2, MTRNR2L5,
RP4-613B23.5, RBMS3, RP11-310H4.6, ADD3, HEATR5A, RP11-463D19.2, SAMD3, RPS20P20, UBE2D3P3, UFM1, CARD6, DNAJC13, AC006355.3, NUPR1, PDE1A, RP11-357J22.1, TAOK3, KCND2, CMTM1, ERCC6, CFAP97, ATL3, TBL1XR1, MTND1P36, USP53,
RP11-467J12.2, SPART, RP11-136F16.2, RP11-100E13.3, GALNT12, PLSCR4, AC079781.5, PTP4A2, FGF7, DAB2, RPL38P3, EDA2R, SAMD12, ERCC5, RP11-525G12.1, IFT80, LPAR1, CCDC102B, HMGN1P8, SLFN5, RP11-467I20.4, CYP51A1, RP11-65B7.2, TMTC3, TMEM200A,
RNASEH2CP1, LIMA1, KITLG, ARHGAP20, AHR, DTD2, HMGN1P24, PPP2R5E, HSPE1P26, PNMA2, EID3, STAG1, EEIG2, ACKR4, UBE2CP1, CDC42BPA, LURAP1L, DRAM1, FAM216B, FAM9A, RP11-432B6.1, CCPG1, SEMA3D, RP11-170N16.2, IL6ST,
TXNRD1, NEK7, FAM27E2, SLC30A6, COL15A1, ZFC3H1, NCOA7, EBF1, RP11-277I20.2, FAM169BP, JAK1, DYNC2H1, RPL39P26, LHFPL6, HSPA8P16, CSNK1G3, ITGB8, GNPTAB, MTRNR2L12, HTR2B, TUBE1, PROCR, RP11-301G23.1, AC019206.1, OLFML1,
TMOD3, WDFY1, RAB3GAP1, RAPH1, RP11-49C9.2, PCOLCE2, MTRNR2L8, SERF1AP1, NCOA3, MKX, CTD-2127O16.2, AC138517.6, PCDH18, STAM2, RP11-737O24.3, DSE, RP11-192M23.1, VEPH1, ZFHX4, ZMPSTE24, ANKRD13C, PDE7B, FGF2, FKBP9P1, IL20RB,
PDGFRA, NBPF14, ZFR, LHX9, SEL1L, AKAP11, ARHGAP18, TIMM10B, TRPM7, EVI2A, SLC10A7, BLID, NBPF10, C3orf80, ATP11C, LGALS3, CFH, SFRP4, IL26, INSIG1, STK17A, TLK1, ALDH1L2, TTC14, FNDC3B,
AIMP1P2, PURA, AP000322.53, CH507-396I9.3, RP11-717K11.2, DPYSL2, GTF2H1, MSMO1, SEC31A, FAM86MP, PRKD3, NIFKP9, MCFD2, RP11-12A20.7, RP11-406H23.5, KCNT2, CD9, RP11-210N13.1, ABCA9, FADS1, SLFN11, PTP4A1P3, SMIM10, ZBTB11, LOXL4,
SESTD1, SGMS2, AFTPH, BMP2K, PHACTR2, CTD-2124B8.2, TRIP11, SEMA3C, LYST, MTND4LP9, SLC38A2, IARS1, PAPPA2, AC002553.4, SHOC2, ABI3BP, OMG, SAR1A, RAB22A, KRCC1, IPO8, UTP14C, FAS, BCAT1, SLC41A2,
DUTP7, TAF2, SLC30A1, RP11-804F13.2, GCC2, CBX5P1, DOCK11, PDS5A, RND3, CEP162, ZBTB41, PIK3C2A, GPR135, ANXA1, SRY, PABPC1P4, TTC3, ARL1, AZI2, MRPL42P6, NCR3LG1, SENP6, ITPR2, NBPF20, HNRNPCP1,
AC026348.1, PTX3, AHI1, TOPORS, FBXO11, TMEM119, KB-1433G4.1, ZNF836, CEP120, RNF6, POLK, SMURF2, MYO1D, CHM, CPNE8, AC083875.2, LACC1, OSMR, CEPT1, ATP8B1, STEAP1, EFCAB14, SLC39A9, CTAGE4, NBN,
LCA5, TCEA1, NBPF19, CCDC6, RARS1, CH25H, SNTB2, FKTN, SLC39A6, USP9YP21, RAB11FIP2, FLRT2, GALNT1, PRR13P1, DHX29, FAM27D1, FAM13B, NFIB, AP1AR, TNFRSF11B, RP11-443F16.1, CYP2U1, SRPK2, CYBRD1, MTATP6P19

Transcription factor: PRRX1 (paired related homeobox 1)
